GO term: tRNA re-export from nucleus
Species: Gallus gallus
Database: Gene Ontology annotations
Description: The directed movement from the nucleus to the cytoplasm of a tRNA that was previously exported to the cytoplasm and then imported back into the nucleus. The processes of primary tRNA export and secondary export (re-export) can be distinguished because in organisms in which tRNA splicing occurs in the cytoplasm, the export of a mature tRNA must occur by re-export.
Identifier: GO:0071528
Synonyms: tRNA reexport from nucleus
Parent terms: is a tRNA export from nucleus
Aspect: biological process
Evidence codes: IBA biological aspect of ancestor; IEA electronic annotation

Genes annotated directly (1):
- XPOT (exportin for tRNA): involved in, IEA; IBA
